ZNF683 (zinc finger protein 683)
Homo sapiens, DoRothEA, low-confidence levels D and E

Confidence scale: A (highest, curated) to E (lowest, predicted from motifs or co-expression)

Confidence E, negative mode of regulation (238):
ACAP1, ACTL7B, ACY3, ADGRG5, ANO9, APLNR, APOBEC3D, APOBEC3G, ARHGAP15, ARHGEF1, AZIN2, BBS9, BCL11B, BTN3A1, BTN3A2, BTN3A3, C10orf55, C11orf21, CAMK4, CARD11, CARD16, CARINH, CARMIL2, CARNS1, CBLN4,
CCDC159, CCDC34, CCDC88B, CCL5, CD19, CD1C, CD2, CD200R1, CD207, CD244, CD247, CD3D, CD3E, CD3G, CD48, CD5, CD52, CD6, CD69, CD7, CD74, CD8A, CD8B, CD96, CDK6,
CERKL, CIITA, CLMB, CRACD, CRIP1, CRTAM, CTSW, CX3CR1, CXCL10, CXCL11, CXCL16, CXCL9, CXCR3, CYP4F22, DEF6, DENND1C, DHRS9, EDARADD, EOMES, EVL, EXOC3L4, FAM186A, FCER1A, FCRL2, FCRL3,
FCRL6, FKBP5, FLT3LG, FMO1, FSCB, GAL3ST4, GALT, GAMT, GAPDHS, GBP5, GFI1, GNLY, GPR18, GPR55, GPR68, GRAP2, GSTK1, GZMA, GZMB, GZMH, GZMK, GZMM, H3C10, HERC6, HLA-DOA,
HLA-DPB1, HLA-DQB1, IKZF3, IL12RB1, IL21R, IL2RB, IL2RG, IL34, IRAK3, ISG15, ITGAL, ITGB7, JAKMIP1, JAML, KCNJ5, KCNJ5-AS1, KLF9, KLRB1, KLRK1, LAG3, LAMP3, LCK, LGALS3BP, LIMD2, LRRC55,
LTB, LY9, MAP4K1, MATK, MOXD1, MSC, MTHFD2, MXRA5, NCR3, NKG7, NLRC3, NME8, NUP210, OAS2, OAS3, OASL, OSBPL7, P2RY10, PAGR1, PAMR1, PARP10, PCED1B, PLAAT4, PLCB2, PLCH2,
PLD4, PPP2R2B, PRAM1, PRF1, PRKCQ, PRMT2, PRND, PRR5L, PSMB10, PSMB9, PSME1, PSME2, PSTPIP1, PTGDR, PTPN7, PYHIN1, RAB7B, RAC2, RASAL3, RASGRP1, RCBTB2, RCCD1, RGS14, RIBC2, RTP4,
RUNX3, S1PR5, SAMD10, SAMD3, SAMD9L, SARDH, SCML4, SEPTIN1, SH2D1A, SIRPG, SIT1, SKAP1, SLA2, SLAMF1, SLAMF6, SLAMF7, SLFN12L, SLITRK6, SMKR1, SMYD2, SORT1, SP140, SPATA19, SPATA24, SPN,
SPNS3, SPZ1, ST8SIA1, STAMBPL1, STAT4, STPG3, STYK1, SYTL1, TAGAP, TAPBPL, TBC1D10C, TBX21, TCF7, TESPA1, TEX35, THEMIS, TIGIT, TIMP4, TLR7, TMC8, TMEM156, TNFRSF25, TNFSF13B, TNFSF15, TOP6BL,
TRAF2, TRAF3IP3, TRIM46, TSPAN32, TTC16, UBA7, UBASH3A, XAF1, ZAP70, ZBP1, ZBTB16, ZMYND15, ZNF488
